Organism: Homo sapiens
Source: miEAA, NPInter precursor

microRNAs (1):
- hsa-mir-150

microRNA set: NONHSAG019064
